Compounds and their targets, Probes & Drugs
Organism: Homo sapiens

tifenazoxide: ABCC8 (modulator); KCNJ11 (cellular pActivity 6.5)
compound 13b [PMID: 19101153]: ABCC9 (allosteric modulator; biochemical pActivity 6.17; cellular pActivity 6.17)
MCC-134: ABCC9 (biochemical pActivity 5.18); KCNJ11 (biochemical pActivity 5.18)
BMS 182264: ABCC9 (biochemical pActivity 7.0); KCNJ11 (biochemical pActivity 7.0)
ML230 Analog: ABCG2 (biochemical pActivity 10.64)
DIGITONIN: ABCG2 (biochemical pActivity 5.01)
PD243254: ABCG2 (biochemical pActivity 5.29; cellular pActivity 5.45)
PD230453: ABCG2 (biochemical pActivity 5.33)
URAT1 inhibitor 3: ABCG2 (biochemical pActivity 5.39); SLC22A6 (cellular pActivity 4.99); SLC22A12 (cellular pActivity 6.1)
Fumitremorgin C: ABCG2 (biochemical pActivity 5.83; cellular pActivity 6.18); ABCB1 (cellular pActivity 6.06)
CAY10719: ABCG2 (biochemical pActivity 6.03; cellular pActivity 6.62); ABCB1 (cellular pActivity 6.76)
YHO-13177: ABCG2 (biochemical pActivity 6.24); ABCB1 (cellular pActivity 6.49)
topiroxostat: ABCG2 (biochemical pActivity 6.75); XDH (inhibitor; biochemical pActivity 8.03; drug target)
MMV665798: ABCG2 (biochemical pActivity 7.89; cellular pActivity 6.75)
NSC50184: ABCG2 (cellular pActivity 4.53); ABCB1 (cellular pActivity 4.19); AR (cellular pActivity 4.4)
PACHYPODOL: ABCG2 (cellular pActivity 4.76)
PINOSTROBIN: ABCG2 (cellular pActivity 4.78)
PD206898: ABCG2 (cellular pActivity 4.98)
PD001608: ABCG2 (cellular pActivity 5.15)
PD218376: ABCG2 (cellular pActivity 5.32)
FLAVOKAWAIN A: ABCG2 (cellular pActivity 5.38)
PD217557: ABCG2 (cellular pActivity 5.4)
XR-9504: ABCG2 (cellular pActivity 5.41); ABCB1B (cellular pActivity 6.58); ABCB1 (cellular pActivity 6.22)
PD220470: ABCG2 (cellular pActivity 5.58)
N-desmethyl Enzalutamide: ABCG2 (cellular pActivity 5.64)
PD233974: ABCG2 (cellular pActivity 5.65)
PD226258: ABCG2 (cellular pActivity 5.82)
PD125602: ABCG2 (cellular pActivity 5.82); ABCB1 (cellular pActivity 4.51)
PD158827: ABCG2 (cellular pActivity 5.9)
ICX5609212: ABCG2 (cellular pActivity 5.9); EGFR (biochemical pActivity 7.56; cellular pActivity 7.57)
PD218542: ABCG2 (cellular pActivity 6.04)
PD218540: ABCG2 (cellular pActivity 6.09)
AYANIN: ABCG2 (cellular pActivity 6.17); ABCC1 (cellular pActivity 4.3); ABCB1 (cellular pActivity 4.89)
PD218048: ABCG2 (cellular pActivity 6.19)
PD126178: ABCG2 (cellular pActivity 6.21)
PD218975: ABCG2 (cellular pActivity 6.24); ABCB1 (cellular pActivity 4.91)
RETUSIN: ABCG2 (cellular pActivity 6.26); ABCB1 (cellular pActivity 4.8); ABCC1 (cellular pActivity 4.3)
ELACRIDAR: ABCG2 (inhibitor; biochemical pActivity 6.8; cellular pActivity 6.4); ABCB4 (modulator); ABCB1 (inhibitor; biochemical pActivity 7.4; cellular pActivity 6.71)
PD007731: ABFA (inhibitor; covalent)
PD193269: ABFA (inhibitor; covalent); ABFB (inhibitor; covalent)
